Organism: Homo sapiens
Source: Human Phenotype Ontology gene annotations

Genes with this phenotype in their diseases (1):
- LMX1B (LIM homeobox transcription factor 1 beta): nail-patella syndrome (OMIM:161200)

Phenotype: Biceps aplasia
Absence of the biceps muscle.
Identifier: HP:0009783
Synonyms: Absent biceps
Parent terms: is a Aplasia/Hypoplasia of the biceps; is a Aplasia of the musculature
